Organism: Homo sapiens
Source: miEAA, miRTarBase mature

microRNAs (89):
- hsa-miR-372-3p
- hsa-miR-373-3p
- hsa-miR-6502-3p
- hsa-miR-520b-3p
- hsa-miR-519b-3p
- hsa-miR-302f
- hsa-miR-520a-3p
- hsa-miR-369-3p
- hsa-miR-3133
- hsa-miR-16-5p
- hsa-miR-96-3p
- hsa-miR-4487
- hsa-miR-6512-5p
- hsa-miR-155-5p
- hsa-miR-1287-3p
- hsa-miR-595
- hsa-miR-429
- hsa-miR-520d-3p
- hsa-miR-6779-3p
- hsa-miR-5692c
- hsa-miR-3160-3p
- hsa-miR-1301-5p
- hsa-miR-944
- hsa-miR-7846-3p
- hsa-miR-520e-3p
- hsa-miR-137-3p
- hsa-miR-3120-3p
- hsa-miR-4311
- hsa-miR-424-5p
- hsa-miR-302c-3p
- hsa-miR-5692b
- hsa-miR-302a-3p
- hsa-miR-345-3p
- hsa-miR-648
- hsa-miR-558
- hsa-miR-520f-5p
- hsa-miR-6838-5p
- hsa-miR-27b-3p
- hsa-miR-922
- hsa-miR-15b-5p
- hsa-miR-5694
- hsa-miR-497-5p
- hsa-miR-548e-5p
- hsa-miR-6840-3p
- hsa-miR-500a-3p
- hsa-miR-1253
- hsa-miR-4307
- hsa-miR-27a-3p
- hsa-miR-4698
- hsa-miR-4793-3p
- hsa-miR-580-3p
- hsa-miR-8063
- hsa-miR-4766-5p
- hsa-miR-200c-3p
- hsa-miR-636
- hsa-miR-6890-3p
- hsa-miR-134-5p
- hsa-miR-302e
- hsa-miR-129-2-3p
- hsa-miR-6502-5p
- hsa-miR-224-5p
- hsa-miR-193b-3p
- hsa-miR-4799-5p
- hsa-miR-4646-3p
- hsa-miR-658
- hsa-miR-298
- hsa-miR-520c-3p
- hsa-miR-3925-5p
- hsa-miR-4687-5p
- hsa-miR-625-3p
- hsa-miR-219b-3p
- hsa-miR-302d-3p
- hsa-miR-129-1-3p
- hsa-miR-8084
- hsa-miR-15a-5p
- hsa-miR-668-3p
- hsa-miR-519c-3p
- hsa-miR-4786-5p
- hsa-miR-7976
- hsa-miR-5692a
- hsa-miR-200b-3p
- hsa-miR-519a-3p
- hsa-miR-302b-3p
- hsa-miR-3163
- hsa-miR-195-5p
- hsa-miR-7703
- hsa-miR-4773
- hsa-miR-218-5p
- hsa-miR-4433b-5p

microRNA set: PAK2
